Organism: Mus musculus (genes given as human orthologs)
Source: Harmonizome dataset MPO Gene-Phenotype Associations
Set type: phenotype
Association: gene-phenotype associations from phenotyping studies of knockout mice
Measurement: association by various assays depending on phenotype

Genes (81):
- CACNA2D3 (calcium voltage-gated channel auxiliary subunit alpha2delta 3)
- NPTN (neuroplastin)
- CKMT1A (creatine kinase, mitochondrial 1A)
- ABL2 (ABL proto-oncogene 2, non-receptor tyrosine kinase)
- CDH23 (cadherin related 23)
- CACNA1B (calcium voltage-gated channel subunit alpha1 B)
- KCNJ16 (potassium inwardly rectifying channel subfamily J member 16)
- ADGRV1 (adhesion G protein-coupled receptor V1)
- BBS2 (Bardet-Biedl syndrome 2)
- DLG4 (discs large MAGUK scaffold protein 4)
- SHANK3 (SH3 and multiple ankyrin repeat domains 3)
- IDUA (alpha-L-iduronidase)
- GPR33 (G protein-coupled receptor 33)
- CYB5R2 (cytochrome b5 reductase 2)
- CSMD1 (CUB and Sushi multiple domains 1)
- TMOD2 (tropomodulin 2)
- NLGN3 (neuroligin 3)
- NAV2 (neuron navigator 2)
- FZD4 (frizzled class receptor 4)
- PRKN (parkin RBR E3 ubiquitin protein ligase)
- CLPP (caseinolytic mitochondrial matrix peptidase proteolytic subunit)
- LOC102723475 (potassium voltage-gated channel subfamily E regulatory subunit 1B)
- FOXP2 (forkhead box P2)
- GRIA4 (glutamate ionotropic receptor AMPA type subunit 4)
- NTSR1 (neurotensin receptor 1)
- DRD3 (dopamine receptor D3)
- CLSTN1 (calsyntenin 1)
- PLCB1 (phospholipase C beta 1)
- NTSR2 (neurotensin receptor 2)
- AGTR2 (angiotensin II receptor type 2)
- BARHL1 (BarH like homeobox 1)
- ABHD12 (abhydrolase domain containing 12, lysophospholipase)
- FGF3 (fibroblast growth factor 3)
- MECOM (MDS1 and EVI1 complex locus)
- XBP1 (X-box binding protein 1)
- RNF103 (ring finger protein 103)
- ATN1 (atrophin 1)
- GNAS (GNAS complex locus)
- CIB2 (calcium and integrin binding family member 2)
- MYO6 (myosin VI)
- PIP5K1C (phosphatidylinositol-4-phosphate 5-kinase type 1 gamma)
- UCN (urocortin)
- TNFRSF1B (TNF receptor superfamily member 1B)
- FMR1 (fragile X messenger ribonucleoprotein 1)
- SCN8A (sodium voltage-gated channel alpha subunit 8)
- ATP2B2 (ATPase plasma membrane Ca2+ transporting 2)
- RETREG3 (reticulophagy regulator family member 3)
- POU4F3 (POU class 4 homeobox 3)
- SLITRK6 (SLIT and NTRK like family member 6)
- PTPRG (protein tyrosine phosphatase receptor type G)
- ELMOD1 (ELMO domain containing 1)
- ATP8A2 (ATPase phospholipid transporting 8A2)
- AEBP2 (AE binding protein 2)
- C1QBP (complement C1q binding protein)
- STUB1 (STIP1 homology and U-box containing protein 1)
- GRIA3 (glutamate ionotropic receptor AMPA type subunit 3)
- FBXO11 (F-box protein 11)
- CTNNB1 (catenin beta 1)
- MYO7A (myosin VIIA)
- NDUFS4 (NADH:ubiquinone oxidoreductase subunit S4)
- OTOF (otoferlin)
- APOE (apolipoprotein E)
- DISC1 (DISC1 scaffold protein)
- ADRA1D (adrenoceptor alpha 1D)
- HTR1B (5-hydroxytryptamine receptor 1B)
- KDM8 (lysine demethylase 8 (putative))
- KALRN (kalirin RhoGEF kinase)
- DST (dystonin)
- MECP2 (methyl-CpG binding protein 2)
- HMGN1 (high mobility group nucleosome binding domain 1)
- PJVK (pejvakin)
- LOXHD1 (lipoxygenase homology PLAT domains 1)
- DVL1 (dishevelled segment polarity protein 1)
- CACNG2 (calcium voltage-gated channel auxiliary subunit gamma 2)
- TYROBP (transmembrane immune signaling adaptor TYROBP)
- ALDH3A2 (aldehyde dehydrogenase 3 family member A2)
- OTUD7B (OTU deubiquitinase 7B)
- DNAJC5 (DnaJ heat shock protein family (Hsp40) member C5)
- DRD2 (dopamine receptor D2)
- SHH (sonic hedgehog signaling molecule)
- PEX5L (peroxisomal biogenesis factor 5 like)

Gene list: decreased startle reflex
greater threshold or less severe reflex response to variable stimuli, often auditory; usually measured by amplitude of whole body flinch (Mammalian Phenotype Ontology, MP_0001489)
Link: http://www.informatics.jax.org/searches/Phat.cgi?id=MP:0001489
